primitive streak formation
Gallus gallus, Gene Ontology annotations

The developmental process pertaining to the initial formation of the primitive streak from unspecified parts. The primitive streak is a ridge of cells running along the midline of the embryo where the mesoderm ingresses. It defines the anterior-posterior axis.

Identifier: GO:0090009
Parent terms: is a anatomical structure formation involved in morphogenesis; part of gastrulation with mouth forming second; part of anterior/posterior axis specification
Aspect: biological process
Evidence codes: IEA electronic annotation; IMP mutant phenotype; ISS sequence or structural similarity

Genes annotated directly (4):
- TSKU (tsukushi, small leucine rich proteoglycan): involved in, IMP PMID:16943268
- ZIC3 (Zic family member 3): involved in, IEA
- PRICKLE1 (prickle planar cell polarity protein 1): involved in, IEA
- LHX1 (LIM homeobox 1): involved in, IEA; ISS
